# daidzein CTD 00000166

Organism: Homo sapiens
Source: Enrichr library DSigDB
Set type: genes related to a drug: targets, kinase assay hits, perturbation signatures and literature links
Resource: http://tanlab.ucdenver.edu/DSigDB/DSigDBv1.0/

Genes (127):
- LAMP3 (lysosome associated membrane protein 3)
- CYP2C9 (cytochrome P450 family 2 subfamily C member 9)
- EPHA1 (EPH receptor A1)
- SMN1 (survival of motor neuron 1, telomeric)
- CXCL12 (C-X-C motif chemokine ligand 12)
- CYP19A1 (cytochrome P450 family 19 subfamily A member 1)
- DOCK3 (dedicator of cytokinesis 3)
- ALPG (alkaline phosphatase, germ cell)
- TGFB1I1 (transforming growth factor beta 1 induced transcript 1)
- CXCL8 (C-X-C motif chemokine ligand 8)
- STK39 (serine/threonine kinase 39)
- UGT2B17 (UDP glucuronosyltransferase family 2 member B17)
- ESRRA (estrogen related receptor alpha)
- RAB9A (RAB9A, member RAS oncogene family)
- CYP1A2 (cytochrome P450 family 1 subfamily A member 2)
- ESR1 (estrogen receptor 1)
- RPS6KA3 (ribosomal protein S6 kinase A3)
- PCNA (proliferating cell nuclear antigen)
- IBSP (integrin binding sialoprotein)
- UGT1A1 (UDP glucuronosyltransferase family 1 member A1)
- CYP2C19 (cytochrome P450 family 2 subfamily C member 19)
- SLC12A2 (solute carrier family 12 member 2)
- ALPL (alkaline phosphatase, biomineralization associated)
- TP53 (tumor protein p53)
- CASP3 (caspase 3)
- ABCA1 (ATP binding cassette subfamily A member 1)
- PRSS23 (serine protease 23)
- RACGAP1 (Rac GTPase activating protein 1)
- SMN2 (survival of motor neuron 2, centromeric)
- VCAM1 (vascular cell adhesion molecule 1)
- TNFAIP6 (TNF alpha induced protein 6)
- TFF1 (trefoil factor 1)
- ARHGDIA (Rho GDP dissociation inhibitor alpha)
- DUSP4 (dual specificity phosphatase 4)
- NPC1 (NPC intracellular cholesterol transporter 1)
- NKX3-1 (NK3 homeobox 1)
- ATAD5 (ATPase family AAA domain containing 5)
- CDK4 (cyclin dependent kinase 4)
- MAPK1 (mitogen-activated protein kinase 1)
- NOS3 (nitric oxide synthase 3)
- UGT1A9 (UDP glucuronosyltransferase family 1 member A9)
- HSD3B2 (hydroxy-delta-5-steroid dehydrogenase, 3 beta- and steroid delta-isomerase 2)
- PIM2 (Pim-2 proto-oncogene, serine/threonine kinase)
- KAT5 (lysine acetyltransferase 5)
- SULT1A1 (sulfotransferase family 1A member 1)
- ATP6V0A2 (ATPase H+ transporting V0 subunit a2)
- CYP1B1 (cytochrome P450 family 1 subfamily B member 1)
- CCNA2 (cyclin A2)
- ADD2 (adducin 2)
- UGT1A7 (UDP glucuronosyltransferase family 1 member A7)
- IRF2BP1 (interferon regulatory factor 2 binding protein 1)
- NR3C1 (nuclear receptor subfamily 3 group C member 1)
- NRIP1 (nuclear receptor interacting protein 1)
- MYC (MYC proto-oncogene, bHLH transcription factor)
- BRCA1 (BRCA1 DNA repair associated)
- SLC7A5 (solute carrier family 7 member 5)
- POU4F2 (POU class 4 homeobox 2)
- MT2A (metallothionein 2A)
- CYP3A4 (cytochrome P450 family 3 subfamily A member 4)
- PRKCD (protein kinase C delta)
- ENO3 (enolase 3)
- PNRC1 (proline rich nuclear receptor coactivator 1)
- BAZ1A (bromodomain adjacent to zinc finger domain 1A)
- CYP1A1 (cytochrome P450 family 1 subfamily A member 1)
- JUN (Jun proto-oncogene, AP-1 transcription factor subunit)
- AR (androgen receptor)
- PDLIM2 (PDZ and LIM domain 2)
- UCHL1 (ubiquitin C-terminal hydrolase L1)
- SULT1A3 (sulfotransferase family 1A member 3)
- CKB (creatine kinase B)
- EGFR (epidermal growth factor receptor)
- BGLAP (bone gamma-carboxyglutamate protein)
- SLC2A1 (solute carrier family 2 member 1)
- CPT1A (carnitine palmitoyltransferase 1A)
- CRP (C-reactive protein)
- ESPN (espin)
- IFRD2 (interferon related developmental regulator 2)
- IL1B (interleukin 1 beta)
- NR1I2 (nuclear receptor subfamily 1 group I member 2)
- STC1 (stanniocalcin 1)
- PTK2 (protein tyrosine kinase 2)
- PGR (progesterone receptor)
- BCL2L1 (BCL2 like 1)
- MRGPRX1 (MAS related GPR family member X1)
- CHAT (choline O-acetyltransferase)
- RBBP8 (RB binding protein 8, endonuclease)
- NQO1 (NAD(P)H quinone dehydrogenase 1)
- NFE2L2 (NFE2 like bZIP transcription factor 2)
- UGT1A8 (UDP glucuronosyltransferase family 1 member A8)
- FOS (Fos proto-oncogene, AP-1 transcription factor subunit)
- ABCC5 (ATP binding cassette subfamily C member 5)
- ME1 (malic enzyme 1)
- MAPK3 (mitogen-activated protein kinase 3)
- PARP1 (poly(ADP-ribose) polymerase 1)
- ESRRG (estrogen related receptor gamma)
- PNN (pinin, desmosome associated protein)
- CYP2D6 (cytochrome P450 family 2 subfamily D member 6 (gene/pseudogene))
- KLK3 (kallikrein related peptidase 3)
- ESR2 (estrogen receptor 2)
- IL6 (interleukin 6)
- ABCC4 (ATP binding cassette subfamily C member 4 (PEL blood group))
- TP53I11 (tumor protein p53 inducible protein 11)
- HSD17B10 (hydroxysteroid 17-beta dehydrogenase 10)
- IGF1R (insulin like growth factor 1 receptor)
- OLFML3 (olfactomedin like 3)
- COX7A2L (cytochrome c oxidase subunit 7A2 like)
- PDZK1 (PDZ domain containing 1)
- KCNG2 (potassium voltage-gated channel modifier subfamily G member 2)
- NCOA2 (nuclear receptor coactivator 2)
- AHR (aryl hydrocarbon receptor)
- IGFBP4 (insulin like growth factor binding protein 4)
- CCND1 (cyclin D1)
- CYP21A2 (cytochrome P450 family 21 subfamily A member 2)
- PTGS2 (prostaglandin-endoperoxide synthase 2)
- FMN2 (formin 2)
- CDK2 (cyclin dependent kinase 2)
- EBAG9 (estrogen receptor binding site associated antigen 9)
- TACR3 (tachykinin receptor 3)
- COMT (catechol-O-methyltransferase)
- BCL2 (BCL2 apoptosis regulator)
- GREB1 (growth regulating estrogen receptor binding 1)
- TPD52L1 (TPD52 like 1)
- ABCC1 (ATP binding cassette subfamily C member 1 (ABCC1 blood group))
- CDKN1A (cyclin dependent kinase inhibitor 1A)
- UGT1A10 (UDP glucuronosyltransferase family 1 member A10)
- SGPP1 (sphingosine-1-phosphate phosphatase 1)
- ESRRB (estrogen related receptor beta)
